Organism: Rattus norvegicus
Source: Rat Genome Database disease ontology annotations
Evidence codes: ISO sequence orthology

Genes annotated directly (2):
- Sos1 (SOS Ras/Rac guanine nucleotide exchange factor 1): ISO from OMIM; ISO from ClinVar PMID:10675333
- Rest (RE1-silencing transcription factor): ISO from ClinVar PMID:28492532

Disease: gingival fibromatosis 1
A gingival fibromatosis that has material basis in heterozygous mutation in the SOS1 gene on chromosome 2p22.
Identifier: DOID:0070771
Synonyms: GGF1; GINGF; GINGF1; gingival fibromatosis, type 1; hereditary gingival fibromatosis 1; HGF
Parent terms: is a autosomal dominant disease; is a gingival fibromatosis
